# E4031

Organism: Homo sapiens
Source: DGIdb

Targets (4):
- KCNH1 (potassium voltage-gated channel subfamily H member 1): blocker; GuideToPharmacology
- CYP2C19 (cytochrome P450 family 2 subfamily C member 19): DTC
- KCNH2 (potassium voltage-gated channel subfamily H member 2): blocker; GuideToPharmacology
- CYP2D6 (cytochrome P450 family 2 subfamily D member 6 (gene/pseudogene)): DTC
